basal plasma membrane
Gallus gallus, Gene Ontology annotations

The region of the plasma membrane located at the basal end of the cell. Often used in reference to animal polarized epithelial membranes, where the basal membrane is the part attached to the extracellular matrix, or in plant cells, where the basal membrane is defined with respect to the zygotic axis.

Identifier: GO:0009925
Parent terms: is a plasma membrane region; part of basal part of cell
Child terms with annotated genes: basolateral plasma membrane (156)
Aspect: cellular component
Evidence codes: IBA biological aspect of ancestor; IEA electronic annotation

Genes annotated directly (1):
- ABCC1 (ATP binding cassette subfamily C member 1): is active in, IEA | located in, IEA

Genes annotated directly: located in, IEA (28):
SLCO3A1, PTPRQ, ITGA6, A0A8V0ZSH6, SLCO2A1, SLC22A4, ANK3, SLCO2B1, CD81, LDLRAP1, SLC22A1, SLC23A1, OSCP1, SLC6A9, MYO1A, SLCO1A2, SLC22A7, MYO1C, SLC22A2, BEST1, ABCC10, ABCC6, TEK, AQP5, SLC12A2,
SLC22A5, AQP1, CHRM3

Genes annotated directly: is active in, IBA (4):
EGFR, ERBB3, ERBB2, ERBB4

Further genes annotated to more specific terms (133):
LRRC7 CDH2 ITGA3 ATP2C2 SLC2A1 SLC4A11 CNNM2 CDH17 ALPK2 BSND AQP3 SLC4A1 B4GALT1 CALHM1 SLC16A6 LIFR SLC6A6 NLRC3 CALHM3 SLCO1B1 TSHR DLG1 BSG VANGL2 VSIG1
RHCG PKD1 SLC4A2 SLC7A1 EPCAM SLC39A5 SLC16A8 SLC30A1 PALM ANK2 SLC6A13 CLDN19 SLC29A1 ABCC5 SLC46A1 DIO1 CFTR ANXA1 NEDD9 SLC16A12 SLC19A1 RHBG PLPP3 AJAP1 DSTYK
SLC4A5 SLCO4C1 SLC43A3 CTNNB1 OTOF TFRC SLC26A5 SLC4A9 PDZD11 SLC16A2 SLC40A1 MLC1 SLC4A7 CNNM4 SLCO1B3 SCTR CLCN2 HEPH LEPR SLC2A9 SLC16A7 RAB17 ERBIN SLC31A1 SLC26A6
TSTD1 AQP8 SLC22A3 SLCO1C1 SLC4A8 LOC427973 SLCO5A1 SLCO4A1 SLC51A SLC10A1 SLC26A7 SLC29A4 STK39 ABCC3 ATP7B CADM1 IDE SLC5A3 SLC16A5 ATP1B1 SLC16A3 MTTPL CASK DSP AQP2
ABCC4 SLC39A8 AQP7 SLC4A4 KCNJ16 SLC38A1 SLC35G1 AQP10 SLC41A1 TRPC4 PDPN MARVELD2 ATP1A1 KCNJ4 OSMR LOC416086 AQP4 SLC26A11 SLC17A5 TGFA NOD1 SCRIB LIN7C ORAI1 ADCY8
ATP7A LRP1 SLC4A10 KCNQ1 CD44 SLC16A10 SLC43A2 MSN
